Organism: Homo sapiens
Source: DisGeNET, all sources
Class: Finding

Score 0.1 to 0.3 (11):
APC, ATM, BARD1, BRCA1, BRCA2, CYP17A1, PHB1, CHEK2, WBP1L, PALB2, C11orf65

Disease: BREAST CANCER, SUSCEPTIBILITY TO
UMLS: C3469522
